# protein-RNA covalent cross-linking repair

Organism: Bos taurus
Source: Gene Ontology annotations
Aspect: biological process
Evidence codes: IEA electronic annotation

A process that rescues stalled ribosomes by removing the covalent cross-link between RNA and a protein.

Genes annotated directly (2):
- RNF14 (ring finger protein 14): involved in, IEA
- RNF25 (ring finger protein 25): involved in, IEA

Identifier: GO:0160127
Parent terms: is a rescue of stalled cytosolic ribosome
